Gene list: CTDSPL
Species: Homo sapiens
Database: Harmonizome dataset Pathway Commons Protein-Protein Interactions
Description: CTD (carboxy-terminal domain, RNA polymerase II, polypeptide A) small phosphatase-like.  (NCBI Entrez Gene Database, 10217)
Link: http://www.ncbi.nlm.nih.gov/gene/10217
Set type: interacting protein
Association: protein-protein associations from low-throughput or high-throughput protein-protein interaction data
Measurement: association by data aggregation

Genes (7):
UBC, SMAD1, ELAVL1, SMAD3, SMAD2, SNAI1, CDK9
